GO term: chondroitin 4-sulfotransferase activity
Species: Macaca mulatta
Database: Gene Ontology annotations
Description: Catalysis of the reaction: 3'-phosphoadenosine 5'-phosphosulfate + chondroitin = adenosine 3',5'-bisphosphate + chondroitin 4'-sulfate.
Identifier: GO:0047756
Synonyms: chondroitin 4-sulphotransferase activity
Parent terms: is a chondroitin sulfotransferase activity
Aspect: molecular function
Evidence codes: IEA electronic annotation

Genes annotated directly (3):
- CHST11 (carbohydrate sulfotransferase 11): enables, IEA
- CHST12 (carbohydrate sulfotransferase 12): enables, IEA
- CHST13 (carbohydrate sulfotransferase 13): enables, IEA
